Organism: Homo sapiens
Source: DSigDB
Evidence: approved drug, ChEMBL activity

Targets (6):
- CYP1A2 (cytochrome P450 family 1 subfamily A member 2)
- CYP2C19 (cytochrome P450 family 2 subfamily C member 19)
- CYP2C9 (cytochrome P450 family 2 subfamily C member 9)
- CYP2D6 (cytochrome P450 family 2 subfamily D member 6 (gene/pseudogene))
- CYP3A4 (cytochrome P450 family 3 subfamily A member 4)
- MAPT (microtubule associated protein tau): Potency 10000.0 nM; Potency 14125.4 nM

Compound: dantrolene
